histone H3K9me2/3 reader activity
Xenopus laevis, Gene Ontology annotations

A histone reader that recognizes a histone H3 trimethylated at lysine 9. In some organisms, there is only H3K9me2, not H3K9me3, but this modification is recognized by homologous readers.

Identifier: GO:0062072
Parent terms: is a histone H3 reader activity
Aspect: molecular function
Evidence codes: ISS sequence or structural similarity

Genes annotated directly (2):
- setdb1.L (SET domain bifurcated 1 L homeolog): enables, ISS
- uhrf1.S (ubiquitin-like with PHD and ring finger domains 1 S homeolog): enables, ISS
